Organism: Mus musculus
Source: miEAA, GO Annotations indirect mature

microRNAs (6):
mmu-miR-541-5p, mmu-miR-3964, mmu-miR-18a-5p, mmu-miR-1955-3p, mmu-miR-363-5p, mmu-miR-18b-5p

microRNA set: translational termination (GO:0006415)
